# miR-328-3p (seed UGGCCCU)

Organism: Homo sapiens
Source: TargetScanHuman 8.0
Method: default predictions from seed matches in 3' UTRs; a lower score predicts stronger repression

Members: hsa-miR-328-3p CUGGCCCUCUCUGCCCUUCCGU

Cumulative weighted context++ score -0.4 or lower (32):
ATOSB, CHP2, CHST7, CHTF8, CTNNBIP1, DNAJC4, DRGX, DUSP16, DYNC1I1, EDARADD, EIF4EBP1, FAXDC2, FOXS1, FUBP1, KLHL42, LYVE1, NF2, NOTCH2NLA, NPFFR1, NR3C1, NXPH3, PGM2, PIGA, RANBP10, RGL2,
RWDD2B, SLC2A1, SNX21, TCF7L2, TESK2, TMEM229A, UBFD1

Score from -0.4 to -0.2 (74):
- MBNL3 (muscleblind like splicing regulator 3)
- ZNF697 (zinc finger protein 697)
- EBF4 (EBF transcription factor 4)
- CA3 (carbonic anhydrase 3)
- YWHAZ (tyrosine 3-monooxygenase/tryptophan 5-monooxygenase activation protein zeta)
- DERL2 (derlin 2)
- ZNF436 (zinc finger protein 436)
- ESCO1 (establishment of sister chromatid cohesion N-acetyltransferase 1)
- LINC03040 (long independently transcribed non-coding RNA 3040)
- ITGA5 (integrin subunit alpha 5)
- SLC27A4 (solute carrier family 27 member 4)
- MXI1 (MAX interactor 1, dimerization protein)
- WASF2 (WASP family member 2)
- HAP1 (huntingtin associated protein 1)
- MPV17 (mitochondrial inner membrane protein MPV17)
- PEF1 (penta-EF-hand domain containing 1)
- STT3A (STT3 oligosaccharyltransferase complex catalytic subunit A)
- H2AX (H2A.X variant histone)
- ZC3H12B (zinc finger CCCH-type containing 12B)
- PCNX4 (pecanex 4)
- LHFPL2 (LHFPL tetraspan subfamily member 2)
- ARL6IP1 (ARL6 interacting reticulophagy regulator 1)
- USP37 (ubiquitin specific peptidase 37)
- GBX2 (gastrulation brain homeobox 2)
- EN2 (engrailed homeobox 2)
- HDIP1 (HDAC and MIER1 interacting protein 1)
- NKPD1 (NTPase KAP family P-loop domain containing 1)
- PIM1 (Pim-1 proto-oncogene, serine/threonine kinase)
- USP8 (ubiquitin specific peptidase 8)
- GBA1 (glucosylceramidase beta 1)
- KAT6B (lysine acetyltransferase 6B)
- SHKBP1 (SH3KBP1 binding protein 1)
- RSBN1L (round spermatid basic protein 1 like)
- PTPN9 (protein tyrosine phosphatase non-receptor type 9)
- KIF2A (kinesin family member 2A)
- PTPRU (protein tyrosine phosphatase receptor type U)
- SCN2B (sodium voltage-gated channel beta subunit 2)
- SNRK (SNF related kinase)
- HIC1 (HIC ZBTB transcriptional repressor 1)
- MAP3K9 (mitogen-activated protein kinase kinase kinase 9)
- FAM199X (family with sequence similarity 199, X-linked)
- LNX2 (ligand of numb-protein X 2)
- MAN1C1 (mannosidase alpha class 1C member 1)
- TRIR (telomerase RNA component interacting RNase)
- SLC30A8 (solute carrier family 30 member 8)
- FOXO4 (forkhead box O4)
- HPCAL4 (hippocalcin like 4)
- EEF1AKMT3 (EEF1A lysine methyltransferase 3)
- H4C13 (H4 clustered histone 13)
- ACSS2 (acyl-CoA synthetase short chain family member 2)
- ADNP (activity dependent neuroprotector homeobox)
- NEBL (nebulette)
- MICALL1 (MICAL like 1)
- IFT56 (intraflagellar transport 56)
- PARP16 (poly(ADP-ribose) polymerase family member 16)
- TRAPPC6B (trafficking protein particle complex subunit 6B)
- SRSF9 (serine and arginine rich splicing factor 9)
- PODNL1 (podocan like 1)
- MTCL2 (microtubule crosslinking factor 2)
- DDI2 (DDI proteasomal shuttling factor 2)
- NKIRAS2 (NFKB inhibitor interacting Ras like 2)
- ITGA9 (integrin subunit alpha 9)
- ULK2 (unc-51 like autophagy activating kinase 2)
- PSME3 (proteasome activator subunit 3)
- ZNF280B (zinc finger protein 280B)
- DNAH10OS (dynein axonemal heavy chain 10 opposite strand)
- SHISA5 (shisa family member 5)
- NRIP1 (nuclear receptor interacting protein 1)
- LGR4 (leucine rich repeat containing G protein-coupled receptor 4)
- TP73 (tumor protein p73)
- H4C4 (H4 clustered histone 4)
- HIF1AN (hypoxia inducible factor 1 subunit alpha inhibitor)
- MMP16 (matrix metallopeptidase 16)
- POLR3H (RNA polymerase III subunit H)

Score weaker than -0.2, or not scored (105):
AGO1 ANKFY1 ANKRD40 AP5M1 ARHGEF17 ARPP19 ASIC1 ATPAF1 C1orf226 CACNG2 CBX8 CCDC88A CELSR2 CNIH4 CNOT2 CPT1A CREB1 CTIF CTNS DNAJB14 DNAJC18 DYNLL2 EPB41L1 ERMP1 ESRP1
ESRRA ETV6 FGD1 FKBP15 FMNL3 GOSR1 GRAMD1B GRIN2B GRM4 GSG1L HEYL HM13 HMGA2-AS1 IRAK1BP1 JADE2 KIAA1549 KIAA1614 LEPROTL1 LIMD1 LMOD1 LPP LRRC75A LSM14B MECP2 MFSD2A
MIB1 MN1 MPI NHSL2 NIT1 NOL4L NRG2 NUFIP2 PADI2 PLA2G12A PLEKHA6 PLEKHG3 PPIP5K1 PPP2R5D PRDM16 PTEN PTPRF QTMAN RAB3C RAD23B RAP1GAP2 RBM8A RBP2 RGP1 RNF152
RPP14 RPS3 RPS9 RS1 SDK2 SF1 SHISA6 SIX1 SLC7A6 SLC8A1 SLITRK3 SMC1A SORL1 SOX11 SPECC1L ST20-AS1 SUSD6 TGFB2 TMEM132B TMEM248 TMEM64 TOM1 TOX4 TRIM71 TSC1
VAMP2 WDTC1 XKR7 ZNF423 ZNF618
